# Radio-ulnar synostosis-amegakaryocytic thrombocytopenia syndrome

Organism: Homo sapiens
Source: Orphanet rare diseases and associated genes

Radio-ulnar synostosis-amegakaryocytic thrombocytopenia syndrome is characterised by the association of proximal fusion of the radius and ulna with congenital amegakaryocytic thrombocytopaenia. Less than 10 cases have been reported in the literature so far. The syndrome is transmitted as an autosomal dominant trait and is caused by mutations in the HOXA11 gene (7p15).

Associated genes (2):
- HOXA11 (homeobox A11): disease-causing germline mutation(s), PMID:11101832
- MECOM (MDS1 and EVI1 complex locus): disease-causing germline mutation(s), PMID:26581901

Identifier: ORPHA:71289
Parent terms: is a Syndrome with synostosis or other joint formation defect; is a Syndromic constitutional thrombocytopenia
